# late endosome

Organism: Homo sapiens
Source: Harmonizome dataset GO Cellular Component Annotations 2015
Set type: cellular component

A prelysosomal endocytic organelle differentiated from early endosomes by lower lumenal pH and different protein composition. Late endosomes are more spherical than early endosomes and are mostly juxtanuclear, being concentrated near the microtubule organizing center. (Gene Ontology, GO_0005770)

Genes (125):
SLC40A1 TMEM59 MAGI2 CHMP2B CTNS VPS29 SLC30A3 MICALL1 VPS11 MAPK3 CLCN3 LDLR GNPNAT1 AP5S1 LAMP1 BST2 STX8 ATP7B TSG101 M6PR HTT MYO5A VPS41 SFTPC CHID1
DERL1 VPS36 SLC30A4 PARM1 VIPAS39 RASGEF1B NMNAT2 TMEM9 TTPA VAMP5 RAB7A RAB14 SLC31A1 SNX16 RAPGEF2 VPS4A VPS16 MAP2K1 VPS33B SLC11A1 PIK3R4 SDF4 LGMN RAB31 LRAT
VPS26B EXOC8 KCNQ1 SORL1 WASHC1 UVRAG ELAPOR1 SLC31A2 LAMTOR2 APOE NTRK1 DYSF CD79A ZP2 RNF128 MTM1 KIDINS220 RAB9B RAB7B SLC38A9 NBR1 RAB9A LAMP2 SLA2 PIK3C3
PCSK9 SQSTM1 MAP1LC3A RILP RAB27A DERL2 CXCR4 CLN3 VPS4B GJA1 ATG9A STEAP3 AP1AR SLC9A6 FYCO1 ACP3 SLC30A2 ANKRD13B BACE1 TF ANKRD27 ANKRD13D RUBCN VPS35 RAP1A
ANKRD13A CD74 IGF2R MVB12B ATP7A MAPK1 VPS18 DDIT3 TMEM192 UNC13D RAB11A AP5M1 SLC2A4 OSBPL1A TPT1 CRHBP ZP3 CD1E ECPAS MAP2K2 VPS33A STX7 SRC ABCA5 CRHR1

Link: http://amigo.geneontology.org/amigo/term/GO:0005770
